Curated gene-disease associations, DisGeNET
Organism: Homo sapiens

Maple Syrup Urine Disease, Type IA: BCKDHA
Maple syrup urine disease, type 1B: BCKDHB
Marden Walker like syndrome: SCARF2
Marfan Syndrome type 2: TGFBR2
Marginal ulcer: EDN1, GAST, IL1B
Marie Cerebellar Ataxia: SIL1
Marie Unna Hereditary Hypotrichosis 1: HR
Marie Unna congenital hypotrichosis: HR, EPS8L3
Marinesco-Sjogren syndrome: SIL1, INPP5K
Marles Greenberg Persaud syndrome: FREM1, FREM2
Marshall syndrome: COL11A1
Marshall-Smith syndrome: NFIX
Martin-Probst Deafness-Mental Retardation Syndrome: RAB40AL
Martinez-Frias Syndrome: RFX6
Martsolf syndrome: RAB3GAP2, RAB3GAP1
Masseter Muscle Spasm: BCHE
Massive Hepatic Necrosis: PRKDC, PANX1
Mastitis: CXCR2
Mastocytosis: KIT, FOXF1
Mastocytosis, Systemic: KIT, HMOX1
Maturity-Onset Diabetes of the Young, Type 1: HNF4A
Maturity-onset diabetes of the young, type 10: INS
Maturity-onset diabetes of the young, type 11: BLK
Maxillary Diseases: MMP2
Maxillary Neoplasms: SMO
Maxillary Retroposition: PRRX1
Maxillary Retrusion: PRRX1
Maxillofacial Abnormalities: MTHFR
May-Hegglin anomaly: MYH9
McCune-Albright Syndrome: GNAS
Measles: CD46
Meckel syndrome type 3: TMEM67
Meconium ileus: GUCY2C
Mediastinal (Thymic) Large B-Cell Lymphoma: XPO1, BCL6
Mediastinal Neoplasms: JAK3, PTPN1
Medium-chain acyl-coenzyme A dehydrogenase deficiency: ACADM
Medullary Cystic Kidney Disease Type 2: UMOD
Medullary carcinoma: RET, HPGD
Medullary carcinoma of thyroid: RET
Medullary cystic kidney disease 1: MUC1
